# ESRRG (estrogen related receptor gamma)

Organism: Homo sapiens
Source: ChEA3 tissue library, fibroblast
Content: genes co-expressed with the factor in samples of this tissue

Co-expressed genes (300):
NYAP2, SRGAP3, SIDT1, NLRP12, CEACAM22P, MKRN9P, SLC52A3, RASSF6, DGKB, DIRAS2, MYO1F, MDS2, SLC14A2, CFAP97D1, IL23R, IYD, NOS2P3, RSPH10B, RSPH10B2, RASGRP4, SYP, LILRB1, AL365202.1, CACNB4, CTB-134H23.3,
PRSS40A, RP11-583F2.1, INGX, PTPN7, FRRS1L, STMND1, RP1L1, TRPM6, KCNC2, RP11-307A17.2, CYP2B7P, TMEM105, TMEM239, FAM153B, YWHAQP5, FAM9C, CR1, IKZF3, CHN2, ACSM2A, SPATA6L, C2orf81, CTD-2547L16.3, HYAL4, TASL,
ANKRD45, ARHGAP15, OR4A14P, FAM47E, TBC1D27P, RPS6KL1, SMPD3, MZB1, TAS2R4, MAGEB10, IGHVII-30-43, APOC1P1, EYS, SEC14L4, MEFV, SLFN12L, RP11-536C10.3, CFAP107, RP11-339B9.1, RP5-1000K24.2, VAV1, LILRA6, ADGRG2, PDE6A, RP11-153M7.3,
ANKLE1, HSPE1P10, GRM7, GLIPR1L2, RP3-449O17.1, POTEC, ZBTB37, HTN1, REDIC1, PCDHGA8, ST18, LRMDA, CD163, FER1L5, GGT6, ESR2, CHGB, TCF23, LINC02898, RGPD5, C4BPB, PRR19, CLEC4C, THRAP3, ARIH2OS,
RP11-466F5.6, ATCAY, DNAAF1, RIMS2, LY9, PRRG4, DCDC1, TRIM58, RP1-274L7.4, CTNNA2, BAG4, GYG2P1, VENTXP4, RNF125, AL645728.1, ARL11, SCART1, AKR1B15, MGAT4C, AC156455.2, ZNF169, AL353898.1, SACK1F, CDH12, AC008072.1,
NIM1K, RP11-382D8.5, CCNB3P1, CYP46A1, ACER1, TECRL, PRORY, UNC80, RP11-444E17.6, VSIG1, CTSW, SERPINA10, ATP1A4, HTRA4, AL354828.2, HAMP, FUT6, BPIFB1, MIER1, FCN1, SLC30A2, DMBT1L1, CFAP221, TNFRSF9, VAV3,
CD22, CLEC3A, TLCD3B, RP11-624J6.2, WNT9B, CTCFL, FRMPD3, CLEC4M, CSNK1A1, DUOX1, ELMO1, MYCBPAP, PTCHD1, CTC-281F24.3, OPRD1, HELB, RP11-484L7.2, GNRHR2, HRH4, NECTIN4-AS1, TTYH1, MIOX, PSPN, PYHIN1, FABP2,
AC110926.4, MBD5, ATP6V0D2, RP13-198D9.4, AK9, RP11-231P20.2, BICDL2, COL28A1, CTB-159G17.3, CFAP91, PTEN, ANKRD36C, SYCP1, MYLK3, WBP2NL, RP11-74M13.4, TSPYL1, SLC22A11, AC073333.1, EYA3, SLIRP-OT1, RP11-809N15.3, SLIT1, SNRPEP2, SLC15A2,
UGT2A1, NOS1, CCDC88B, B3GALT1, GP2, TNRC6B, SGSM1, ABHD1, AC004824.1, AC004824.2, MRLN, SIGLEC8, FNIP1, CCL22, SPN, LRRTM4, SLC47A2, CFAP69, CD84, TCERG1L, LPAL2, ATP1B2, TERB1, TMC2, CHST6,
LPO, SCML4, PRR27, CTD-2554C21.2, NR1I3, MTCO1P25, CELA2A, CLEC7A, FGD5P1, ARHGAP8, AC004813.1, STK33, RENBP, MDM4, CA6, WDR97, ANXA13, TRIM73, C1orf141, AL132640.1, GADL1, PCDHA10, SLC13A5, AP002962.1, AC007347.1,
PCDHA9, PAN3, RP11-111F16.2, CRTAM, ATP10B, FAM221A, MYT1L, HYDIN, MAST1, ANKRD30BP2, ARHGDIG, CEACAM1, AC016712.1, DPYSL5, UNC13C, ZNF471, ZNF620, CCDC30, PAEP, PLEKHD1, RP11-551L14.4, CACUL1, AKAP9, ZC3H6, AK7,
CYP1A2, SLC18A1, CD37, SIGLEC10, SLC60A2, SH2D3A, CLLU1, PGM5P2, GPR22, ANKRD36, KCNK3, TRAPPC3L, HTR3B, ABHD18, AGXT, DNAH3, C6orf62, EPB41L4A, TNFSF14, TMPRSS2, TSLIG3C, ZDHHC8BP, ONECUT3, SDR42E1, MTPAP
